Monogenic Obesity
Homo sapiens, Harmonizome dataset DisGeNET Gene-Phenotype Associations

Link: https://www.disgenet.org/browser/0/1/0/C4054476
Set type: phenotype
Association: gene-phenotype associations curated from genetic association studies
Measurement: genetic association by data aggregation from genome-wide association and other genetic association studies

Genes (11):
ADIPOQ FTO LEP LEPR MC3R MC4R PCSK1 POMC SFRP5 SIM1 WNT10B
